Organism: Homo sapiens
Source: miEAA, miRTarBase mature

microRNAs (10):
- hsa-miR-1226-3p
- hsa-miR-1258
- hsa-miR-3918
- hsa-miR-4685-5p
- hsa-miR-4738-5p
- hsa-miR-6512-3p
- hsa-miR-6720-5p
- hsa-miR-6837-5p
- hsa-miR-6849-3p
- hsa-miR-766-3p

microRNA set: MRGPRF
